Organism: Homo sapiens
Source: Human Phenotype Ontology gene annotations

Genes with this phenotype in their diseases (1):
- PLD4 (phospholipase D family member 4): Systemic Lupus Erythematosus 18 (OMIM:621369, 2/2)

Further genes annotated to more specific terms (1):
DGKE

Phenotype: Glomerular crescent formation
Glomerular crescent refers hyperplastic lesions involving 10% or more of the circumference of Bowman's capsule. Crescents can be composed of a variable mixture of epithelial/leukocyte hypercellularity, fibrous matrix, and fibrin.
Identifier: HP:0033316
Parent terms: is a Abnormal Bowman space morphology
Child terms with annotated genes: Fibrous crescent (2)
